Organism: Caenorhabditis elegans
Source: Gene Ontology annotations
Aspect: molecular function
Evidence codes: IBA biological aspect of ancestor; IEA electronic annotation

Genes annotated directly (1):
- Y48C3A.20: enables, IEA; IBA

GO term: tRNA pseudouridine(55) synthase activity
Catalysis of the reaction: uridine(55) in tRNA = pseudouridine(55) in tRNA.
Identifier: GO:0160148
Parent terms: is a tRNA pseudouridine synthase activity
